Set: ROBO2
Species: Homo sapiens
Database: Harmonizome dataset Pathway Commons Protein-Protein Interactions
Description: roundabout, axon guidance receptor, homolog 2 (Drosophila). The protein encoded by this gene belongs to the ROBO family, part of the immunoglobulin superfamily of proteins that are highly conserved from fly to human. The encoded protein is a transmembrane receptor for the slit homolog 2 protein and functions in axon guidance and cell migration. Mutations in this gene are associated with vesicoureteral reflux, characterized by the backward flow of urine from the bladder into the ureters or the kidney. Alternative splicing results in multiple transcript variants. [provided by RefSeq, Feb 2014] (NCBI Entrez Gene Database, 6092)
Link: http://www.ncbi.nlm.nih.gov/gene/6092
Set type: interacting protein
Association: protein-protein associations from low-throughput or high-throughput protein-protein interaction data
Measurement: association by data aggregation

Genes (64):
- NAV2 (neuron navigator 2)
- PPP1R1B (protein phosphatase 1 regulatory inhibitor subunit 1B)
- ARSB (arylsulfatase B)
- RAB11FIP5 (RAB11 family interacting protein 5)
- TUBA4A (tubulin alpha 4a)
- RIMS2 (regulating synaptic membrane exocytosis 2)
- TUT4 (terminal uridylyl transferase 4)
- RPS6KA5 (ribosomal protein S6 kinase A5)
- RCOR3 (REST corepressor 3)
- NR4A1 (nuclear receptor subfamily 4 group A member 1)
- IQCE (IQ motif containing E)
- DOCK7 (dedicator of cytokinesis 7)
- SSRP1 (structure specific recognition protein 1)
- SPATA31E1 (SPATA31 subfamily E member 1)
- RDH11 (retinol dehydrogenase 11)
- LRPPRC (leucine rich pentatricopeptide repeat containing)
- SCO2 (synthesis of cytochrome C oxidase 2)
- KCNRG (potassium channel regulator)
- NRXN3 (neurexin 3)
- CAVIN3 (caveolae associated protein 3)
- IK (IK cytokine)
- XDH (xanthine dehydrogenase)
- UBA52 (ubiquitin A-52 residue ribosomal protein fusion product 1)
- CAVIN1 (caveolae associated protein 1)
- PTPN14 (protein tyrosine phosphatase non-receptor type 14)
- HSPA8 (heat shock protein family A (Hsp70) member 8)
- CSPP1 (centrosome and spindle pole associated protein 1)
- SEC31B (SEC31 homolog B, COPII component)
- SDK1 (sidekick cell adhesion molecule 1)
- MFGE8 (milk fat globule EGF and factor V/VIII domain containing)
- MYC (MYC proto-oncogene, bHLH transcription factor)
- NR1H2 (nuclear receptor subfamily 1 group H member 2)
- CEP170 (centrosomal protein 170)
- ATAD3B (ATPase family AAA domain containing 3B)
- RIN3 (Ras and Rab interactor 3)
- SLIT2 (slit guidance ligand 2)
- CPE (carboxypeptidase E)
- MIPEP (mitochondrial intermediate peptidase)
- OLFM2 (olfactomedin 2)
- CNMD (chondromodulin)
- PABIR2 (PABIR family member 2)
- UBQLN4 (ubiquilin 4)
- LMO7 (LIM domain 7)
- IL4R (interleukin 4 receptor)
- SLIT3 (slit guidance ligand 3)
- IKZF2 (IKAROS family zinc finger 2)
- SPEG (striated muscle enriched protein kinase)
- NLRX1 (NLR family member X1)
- AMOTL2 (angiomotin like 2)
- ERBIN (erbb2 interacting protein)
- TRIM13 (tripartite motif containing 13)
- BNIP3L (BCL2 interacting protein 3 like)
- KIF25 (kinesin family member 25)
- MAX (MYC associated transcriptional regulator X)
- KNDC1 (kinase non-catalytic C-lobe domain containing 1)
- HLA-DPB1 (major histocompatibility complex, class II, DP beta 1)
- TTN (titin)
- XYLT1 (xylosyltransferase 1)
- MICALL2 (MICAL like 2)
- PDZD2 (PDZ domain containing 2)
- MLH3 (mutL homolog 3)
- ROBO1 (roundabout guidance receptor 1)
- LMNA (lamin A/C)
- ASPM (assembly factor for spindle microtubules)
